Organism: Homo sapiens
Source: ChEA3 tissue library, pancreas
Content: genes co-expressed with the factor in samples of this tissue

Co-expressed genes (300):
PLCXD3, GALNT8, ACVR1C, MAFB, WSCD2, SCG3, TMCC3, PDE8B, GLRA1, RCAN2, KIF5C, SLC16A12, SNAP91, SLC7A8, CNTN4, SESN1, B3GALT2, GLP1R, EDARADD, LRRTM3, RASGRF1, TCERG1L, SLC4A10, PLAGL1, GNG2,
UBE2QL1, CASR, SNX29, SH3GL2, SLC2A2, RTL5, SLC16A9, CPNE4, CDK5R1, MTUS2, ERO1B, PTGDR2, RCBTB2, DLG2, SCG2, PCSK2, RTN1, NRCAM, USP41P, ENTPD3, CD200, G6PC2, MEIS2, TMEM179, HADH,
ANKH, MXRA7, GRIA4, SLC25A34, ROBO2, SLC5A4, NEXMIF, CIROZ, TMEM108, PARM1, DACH1, KCNMA1, CALM1, NAPB, SEZ6, GAD2, SGCB, HAPLN4, HHATL, EPB41L3, PGR, SYT13, CDIP1, OTOGL, TSPAN2,
ANKRD34C, PPP3CB, LIMCH1, HS6ST3, ELAVL4, HCFC2, TRPM3, SEMA6D, SYT7, SPATA18, FMN2, RXRG, KLHDC8A, GLT8D2, FOXO1, VPS37A, SLC30A8, APH1B, SCGN, KIF13A, SLC4A8, ERMN, TSPAN7, RRM2B, AMACR,
CHN1, KCNK16, ZHX1, KAT2B, CHST9, TSPYL5, NAP1L2, MAP6, SOBP, LDLRAP1, ELAPOR1, CREBL2, TMEM196, VLDLR, KCNG3, TRIM9, TMEM150C, TMED6, MARK1, PFKFB2, LINGO2, RORB, DEUP1, SLC17A6, FUCA1,
C3orf80, TCTA, RAB9B, CHRNB2, TERF2IP, TMX4, SYBU, ATP6V1B2, MOB1B, HOOK1, INA, ST8SIA3, TUNAR, GNG4, GPR158, NAP1L5, BRS3, CDH22, AP5M1, AKTIP, JAZF1, CPLX2, MEGF9, GRIN2A, FAR2P2,
UCN3, SYN1, SYT4, KIAA0408, MAP3K15, AF165138.7, ADCY1, SVOP, TSHZ1, ZC3H7A, HEPACAM2, TMOD2, IGSF11, FAM222A, RCAN3, ABCC8, NDFIP1, DNAJC6, CACNA2D2, SEMA5A, SURF4, NEFM, ACLY, PHYHIPL, HAO1,
PAX6, CRMP1, TMEM63C, MAN1A1, PJA2, TMEM59, SEPTIN3, STXBP5, RIMKLA, TMEM132B, DGKB, QPCT, ESR1, PCDHGA2, PPM1E, CTNNA2, PDX1, DIRAS2, RNF6, VAT1L, TPD52, SLC25A53, KLHL1, SMIM18, CYYR1,
MAN1C1, STMN2, BACE1, CERS6, IL4, ETFDH, GNAS, RAB27A, ZDHHC2, SSTR1, AMIGO1, ESRRG, ATL1, NAP1L3, HMGCLL1, RGL1, LACC1, PCDHA3, MGAT4A, NR3C1, TTC8, AL049829.1, NOL4, APBA1, CPEB3,
ST13, PPM1L, MTMR7, SCP2, ITFG1, KLHL2, SYT11, TMEM178B, SCARB2, BCL2L2, TUSC3, PGRMC2, BMPR1AP2, IQSEC3, JAKMIP1, C14orf132, NLGN1, FFAR1, CYP2U1, RP11-407N17.3, ENPP2, AP3B1, PTPRN, AP3B2, PREPL,
CHODL, ALDH9A1, STXBP1, OXGR1, TSPYL4, DOCK3, RNF180, GPRASP3, TSHZ3, SLC6A17, PNMA1, GPR148, MAGEE2, KATNAL1, ALDH1A1, KCNJ11, PHTF2, NUCB2, ITM2B, HTR1F, RADX, FOXP2, CHL1, VWDE, MARCHF8,
SIK2, GRIA2, CLCN4, ZPLD1, ATP6AP2, CERKL, MYT1, RAB3C, ATP6V0A1, PTPRN2, GPD1, GDAP1, RGS9, UBXN4, GJD2, KIF3B, PYROXD1, MYO1D, MEI4, PABPC1P4, FAM174B, KCNH1, MYO3A, ANXA7, EPM2AIP1

Transcription factor: SMAD9 (SMAD family member 9)
